PTBP1 (polypyrimidine tract binding protein 1)
Homo sapiens, TransmiR v3, ChIP-seq

Level 1: binding at a predicted promoter (19):
- hsa-mir-10401
- hsa-mir-12136
- hsa-mir-6724-1
- hsa-mir-3648-2
- hsa-mir-548s
- hsa-mir-1302-10
- hsa-mir-6724-2
- hsa-mir-5194
- hsa-mir-6753
- hsa-mir-6859-2
- hsa-mir-5087
- hsa-mir-3143
- hsa-mir-3648-1
- hsa-mir-192
- hsa-mir-194-2
- hsa-mir-642a
- hsa-mir-663a
- hsa-mir-10396a
- hsa-mir-6724-3

Level 2: binding at a promoter supported by high-throughput data (5):
- hsa-mir-26a-2
- hsa-mir-26b
- hsa-mir-4485
- hsa-mir-6742
- hsa-mir-6859-3
